Organism: Danio rerio
Source: Gene Ontology annotations
Aspect: cellular component
Evidence codes: IBA biological aspect of ancestor; IEA electronic annotation

Genes annotated directly (4):
- dnajc15 (DnaJ heat shock protein family (Hsp40) member C15): part of, IBA
- dnajc19 (DnaJ heat shock protein family (Hsp40) member C19): part of, IBA
- grpel2 (GrpE like 2, mitochondrial): part of, IBA
- pam16: part of, IBA; IEA

GO term: PAM complex, Tim23 associated import motor
Protein complex located on the matrix side of the mitochondrial inner membrane and associated with the TIM23 mitochondrial import inner membrane translocase complex (GO:0005744); ATPase motor activity to drive import of proteins into the mitochondrial matrix.
Identifier: GO:0001405
Synonyms: mitochondrial import motor; PAM complex; pre-sequence translocase-associated import motor; presequence translocase-associated import motor
Parent terms: is a inner mitochondrial membrane protein complex; part of TIM23 mitochondrial import inner membrane translocase complex; part of mitochondrial matrix
